Organism: Homo sapiens
Source: CellMarker 2.0
Tissue: Peripheral blood
Condition: normal

Marker genes (1):
- ID2 (inhibitor of DNA binding 2): single-cell sequencing (PMID 29361178)

Cell type: Pro-Natural killer cell (pro-NK cell), Peripheral blood
Cell Ontology: CL:0000825
Papers: dropClust: efficient clustering of ultra-large scRNA-seq data. Nucleic acids research 2018 (PMID 29361178)
